microRNA set: Maturity onset diabetes of the young
Species: Homo sapiens
Database: miEAA, KEGG mature

microRNAs (224):
hsa-let-7b-5p hsa-let-7c-5p hsa-miR-1-3p hsa-miR-101-3p hsa-miR-10b-5p hsa-miR-1181 hsa-miR-1185-1-3p hsa-miR-1185-2-3p hsa-miR-1200 hsa-miR-1227-5p hsa-miR-124-3p hsa-miR-1270 hsa-miR-1277-5p hsa-miR-128-1-5p hsa-miR-128-2-5p hsa-miR-129-5p hsa-miR-1290 hsa-miR-1295b-3p hsa-miR-130b-3p hsa-miR-133a-5p hsa-miR-138-2-3p hsa-miR-138-5p hsa-miR-139-5p hsa-miR-140-5p hsa-miR-143-3p
hsa-miR-15b-5p hsa-miR-185-5p hsa-miR-187-3p hsa-miR-190a-3p hsa-miR-1915-5p hsa-miR-192-5p hsa-miR-194-5p hsa-miR-196a-5p hsa-miR-197-3p hsa-miR-199a-3p hsa-miR-199b-5p hsa-miR-19b-3p hsa-miR-200a-3p hsa-miR-200c-3p hsa-miR-203a-3p hsa-miR-2052 hsa-miR-215-5p hsa-miR-216a-5p hsa-miR-222-3p hsa-miR-223-3p hsa-miR-23a-3p hsa-miR-24-1-5p hsa-miR-24-3p hsa-miR-2681-5p hsa-miR-26b-5p
hsa-miR-27b-3p hsa-miR-2861 hsa-miR-296-3p hsa-miR-299-5p hsa-miR-29b-1-5p hsa-miR-30a-5p hsa-miR-30c-5p hsa-miR-31-3p hsa-miR-3121-5p hsa-miR-3145-5p hsa-miR-3149 hsa-miR-3151-5p hsa-miR-3161 hsa-miR-3163 hsa-miR-3167 hsa-miR-3179 hsa-miR-3180-5p hsa-miR-3191-3p hsa-miR-3194-3p hsa-miR-3202 hsa-miR-320a-3p hsa-miR-329-3p hsa-miR-335-3p hsa-miR-335-5p hsa-miR-338-3p
hsa-miR-33a-5p hsa-miR-33b-5p hsa-miR-34a-5p hsa-miR-34b-5p hsa-miR-34c-5p hsa-miR-362-3p hsa-miR-365a-3p hsa-miR-3692-5p hsa-miR-376a-3p hsa-miR-376c-3p hsa-miR-378a-5p hsa-miR-381-5p hsa-miR-3909 hsa-miR-3913-3p hsa-miR-3924 hsa-miR-3929 hsa-miR-3941 hsa-miR-409-3p hsa-miR-410-3p hsa-miR-412-3p hsa-miR-4263 hsa-miR-4289 hsa-miR-4302 hsa-miR-4306 hsa-miR-432-5p
hsa-miR-4328 hsa-miR-4474-3p hsa-miR-4478 hsa-miR-4482-3p hsa-miR-449a hsa-miR-4509 hsa-miR-450a-1-3p hsa-miR-4524b-3p hsa-miR-4530 hsa-miR-4531 hsa-miR-4533 hsa-miR-4635 hsa-miR-4644 hsa-miR-4645-3p hsa-miR-4651 hsa-miR-4659a-5p hsa-miR-4659b-5p hsa-miR-4697-3p hsa-miR-4731-5p hsa-miR-4744 hsa-miR-4747-5p hsa-miR-4760-5p hsa-miR-4776-3p hsa-miR-4783-5p hsa-miR-4785
hsa-miR-4789-3p hsa-miR-4789-5p hsa-miR-4799-5p hsa-miR-488-3p hsa-miR-488-5p hsa-miR-489-3p hsa-miR-493-3p hsa-miR-5003-3p hsa-miR-5011-5p hsa-miR-502-5p hsa-miR-508-5p hsa-miR-510-3p hsa-miR-5186 hsa-miR-5192 hsa-miR-5193 hsa-miR-5196-5p hsa-miR-520a-5p hsa-miR-524-5p hsa-miR-525-5p hsa-miR-544a hsa-miR-548aa hsa-miR-548ap-3p hsa-miR-548t-3p hsa-miR-548u hsa-miR-5580-3p
hsa-miR-5589-5p hsa-miR-5590-5p hsa-miR-568 hsa-miR-570-3p hsa-miR-574-5p hsa-miR-576-5p hsa-miR-582-5p hsa-miR-586 hsa-miR-599 hsa-miR-603 hsa-miR-6071 hsa-miR-6072 hsa-miR-6079 hsa-miR-608 hsa-miR-6089 hsa-miR-6126 hsa-miR-6131 hsa-miR-615-5p hsa-miR-620 hsa-miR-627-3p hsa-miR-627-5p hsa-miR-629-5p hsa-miR-644a hsa-miR-6512-3p hsa-miR-653-5p
hsa-miR-661 hsa-miR-6716-5p hsa-miR-6719-3p hsa-miR-6720-5p hsa-miR-6728-3p hsa-miR-6732-5p hsa-miR-6733-3p hsa-miR-6738-3p hsa-miR-6756-5p hsa-miR-6758-3p hsa-miR-6762-5p hsa-miR-6766-5p hsa-miR-6791-3p hsa-miR-6795-5p hsa-miR-6796-3p hsa-miR-6828-3p hsa-miR-6829-3p hsa-miR-6834-3p hsa-miR-6835-3p hsa-miR-6841-3p hsa-miR-6845-5p hsa-miR-6852-3p hsa-miR-6864-5p hsa-miR-6867-5p hsa-miR-6875-3p
hsa-miR-6887-5p hsa-miR-6891-3p hsa-miR-7-5p hsa-miR-7161-5p hsa-miR-7515 hsa-miR-765 hsa-miR-766-3p hsa-miR-7849-3p hsa-miR-8055 hsa-miR-8061 hsa-miR-8080 hsa-miR-8081 hsa-miR-8485 hsa-miR-876-5p hsa-miR-887-3p hsa-miR-9-3p hsa-miR-9-5p hsa-miR-92a-2-5p hsa-miR-92a-3p hsa-miR-92b-5p hsa-miR-93-3p hsa-miR-933 hsa-miR-937-5p hsa-miR-9500
